Organism: Rattus norvegicus
Source: Rat Genome Database, Mammalian Phenotype annotations

Genes whose perturbation gives this phenotype (4):
- Tsc2 (TSC complex subunit 2): PMID:25088526
- Fh (fumarate hydratase): PMID:27556703
- Flcn (folliculin): PMID:16369488
- Depdc5 (DEP domain containing 5, GATOR1 subcomplex subunit): PMID:26873552

Further genes annotated to more specific terms (2):
- Isca1 (iron-sulfur cluster assembly 1)
- Zbtb16 (zinc finger and BTB domain containing 16)

Phenotype: embryonic lethality
death of an animal within the embryonic period prior to organogenesis (Mus: prior to E14)
Identifier: MP:0008762
Synonyms: embryonic death
Parent terms: is a prenatal lethality prior to heart atrial septation
Child terms with annotated genes: embryonic lethality, complete penetrance (1); embryonic lethality, incomplete penetrance (1)
